Organism: Homo sapiens
Source: CellMarker 2.0
Tissue: Brain
Condition: normal

Marker genes (6):
- MKI67 (marker of proliferation Ki-67): experiment (PMID 34767750)
- PAX6 (paired box 6): experiment (PMID 34767750)
- REST (RE1 silencing transcription factor): experiment (PMID 34767750)
- S100B (S100 calcium binding protein B): experiment (PMID 34767750)
- SLC1A3 (solute carrier family 1 member 3): experiment (PMID 34767750)
- SOX9 (SRY-box transcription factor 9): experiment (PMID 34767750)

Cell type: Non-neuron, Brain
Papers: Single-cell transcriptomics identifies master regulators of neurodegeneration in SOD1 ALS iPSC-derived motor neurons. Stem cell reports 2021 (PMID 34767750)
